REST (RE1 silencing transcription factor)
Homo sapiens, ChEA3 tissue library, upper GI

Content: genes co-expressed with the factor in samples of this tissue

Co-expressed genes (300):
RP1-303A1.1, ZNF644, RP1-101G11.2, RP4-764D2.1, AC130464.1, RPL31P35, CTD-2021K4.1, PABIR1, OTUD5, VEZT, ANKRD50, TLN2, ZG16B, RPL21P127, ZMYM6, NBPF2P, ERGIC2, AC108059.2, PCMTD1, C8orf88, LRRC72, RP11-463H24.1, HLA-DOA, ADAT3, TLE1,
RP11-452G18.2, BCLAF1, C16orf78, SOCS5P2, OR1N2, RP11-158I3.1, DYDC2, HMGB1P37, GDPD4, ITGB8, SRSF10, DNAH9, RP11-299H22.3, RP11-51F16.8, PKD2, DNAJB14, AC026348.1, CAPS2, ARSK, RPL17P44, ZNF578, PEX10, PTGDR2, RP4-535B20.2, RPS19P3,
RP11-864G5.1, CAMK2D, SPDYA, ZNF28, RPL21P71, ZEB2, GSKIP, DYNC2H1, RPL6P7, DHX36, RP11-54D18.4, FERMT2, KIAA0319, TEX26, NSMCE3, MORN1, FAM47E, ATPAF1, DLEC1, GLCCI1, RPL19P18, NEFH, BBOF1, ARMC3, LSM14A,
PLPP5, USP46, CARINH, RNF19A, CMYA5, RAB2A, ZNF18, GPX8, SACM1L, RPS23P10, MTND6P18, RP3-375P9.2, RPL13AP23, SLC12A3, CES1, RNF32, SLF2, SLITRK5, LRP6, MROH9, BEST3, MOK, MBD5, RPL18AP7, VCAN,
BTN2A3P, DZIP3, CFAP44, C6orf118, USPL1, RPL23AP49, DNAH7, C11orf16, MRAP2, BEST2, TMEM174, CTC-329H14.1, CCDC40, MAGED2, COX7B2, AGBL3, LHFPL3, RP11-481N16.1, CIB4, ZNF859P, LIN9, CFAP126, CTD-2515H24.1, HSPE1P25, RP11-112J1.1,
TMEM190, TM2D3, KATNBL1P6, STYXL2, RPL7P24, NPY1R, RPS24P17, DNAI1, NPM1P52, RP11-21M7.2, RP11-175P19.2, ABCG4, RP11-15J10.8, BMI1, DIPK2A, RTL8B, DET1, LRRIQ1, CD164L2, CCDC17, SPTSSB, SERTM1, RP11-163G10.2, EFHC1, RP11-745O10.4,
PDCL3P4, CFAP210, CFDP1, ASXL2, STAP1, ANKRD66, RAB11FIP2, AC092155.1, COL14A1, OR7A5, MYOCD, ADGB, LRRC55, SRBD1, HABP4, HYDIN, TSPAN12, RPL23AP61, LDLRAD1, RSPH10B, RGS22, DNAAF1, GJC3, MRPL44, KBTBD6,
EIF4A1P9, PLA2G4D, NEK5, SLC13A1, CFAP100, SYNPR, ADNP2, CFAP70, BEST4, OTUB2, ELN, ZNF354C, MSS51, ARAP3, SAMD11, ZBBX, CCDC14, MIS18BP1, MMP11, RPL6P8, BARD1, PPP2R1B, GRIK4, RPAP3, RPS18P13,
PANK1, PRSS30P, AKAP9, IFNW1, RPS2P52, TMEM231, FGF22, LRRC71, DYNC2I1, RPS2P55, COA1, CFAP91, TMEM121, NR2F1, BRICD5, PLCB4, H4C12, RSRC2, MECOM, RP11-175B9.2, ALG1L1P, DISC1, CFAP47, TTC23L, RALGPS2,
NBPF11, CAPS, WIPI2, NDUFA2, LRRC10B, DRC1, SLC25A24, RPS4XP7, DIO1, PPP4R1L, SLC7A2, WDR44, RPL21P17, MS4A14, ZSCAN25, C3orf62, ZFAND6, ALG11, C1orf21, RPSAP9, LMNTD1, RP11-889L3.4, AK7, ANGEL2, MAT1A,
ARHGAP12, STAG1, PPM1M, CIMAP1B, FRMPD3, PTGES3L, FIS1, RP11-229A12.2, RP3-468K18.5, TMC8, UACA, CTC-484M2.1, ODF2L, RASA2, IFT57, CDHR3, ACVRL1, PSENEN, RPL7P6, RP1, DTHD1, DNAH10, PTRH1, SPATA6, AC022210.2,
HPSE2, PHIP, TMEM232, PGM3, FOLH1B, FPGT, LRRC3B, PCDHGA9, TFCP2, MFAP2, MON2, TRIM60P18, APOBEC4, TEN1-CDK3, GOLGA2P5, PDGFRA, PBX1, NKAPL, CCDC25, NME5, RAF1, MLST8, KIF27, VLDLR, UBE2D3
